Organism: Saccharomyces cerevisiae
Source: YeastEnrichr library GO Cellular Component 2018
Set type: genes annotated to a Gene Ontology cellular component

Genes (11):
- ESP1 (separase)
- YKL222C (uncharacterized protein)
- KAR9 (Kar9p)
- KIP3 (tubulin-dependent ATPase KIP3)
- CSM1 (Csm1p)
- BCP1 (protein-transporting protein BCP1)
- MAD1 (coiled-coil domain-containing protein MAD1)
- YKR041W (uncharacterized protein)
- DAD2 (Dad2p)
- CDC14 (phosphoprotein phosphatase CDC14)
- FIN1 (Fin1p)

Gene list: mitotic spindle (GO:0072686)
